Leucocephalophus adersi: curated Gene Ontology annotations
Source: UniProt-GOA
Evidence codes: ISS sequence or structural similarity

mitochondrial inner membrane (cellular component, GO:0005743)
- MT-CYB (Cytochrome b): located in, ISS
